Organism: Mus musculus
Source: Enrichr library MGI Mammalian Phenotype Level 4 2024
Set type: genes associated with a phenotype
Resource: http://www.informatics.jax.org/

Genes (82):
Ppargc1a, Arl2bp, Chm, Clcn2, Dnajc5, Ahi1, Ppt1, Slc6a6, Ercc8, Bsg, Gngt1, Atp8a2, Cngb1, Cd46, Atxn7, Crx, Tulp1, Atp1b2, Crocc, Slc4a7, Nrl, Ccr2, Lrp5, Hsp90aa1, Lrat,
Prph2, Arsg, Fam161a, Ctnna1, Cep250, Bbs10, Vldlr, Cyp4v3, THUMPD3-AS1, Gnptab, Elovl4, Tub, Rd3, Alms1, CCL13, Ttll3, Rp1, Nmnat1, Ptpn6, Abca4, Mef2d, Msi1, Ccdc66, Rbp3, Cacna1f,
Pde6a, Lpcat1, Mitf, Asrgl1, Prom1, Mertk, Guca1a, Dram2, Mtnr1a, Mfsd8, Reep6, Ctsd, Gpr75, Rtbdn, Ush2a, Grk1, Irs2, Pfdn5, Tubgcp4, Spata7, Rho, Agtpbp1, Rpe65, Pde6b, Map3k1,
Mfrp, Rpgrip1, Lztfl1, Rorb, Sdccag8, Crb1, Rpgr

Set: Retina Photoreceptor Degeneration MP:0008450
